# regulation of proteasomal protein catabolic process

Organism: Xenopus tropicalis
Source: Gene Ontology annotations
Aspect: biological process
Evidence codes: IBA biological aspect of ancestor

Any process that modulates the rate, frequency, or extent of the chemical reactions and pathways resulting in the breakdown of a protein or peptide by hydrolysis of its peptide bonds that is mediated by the proteasome.

Genes annotated directly (3):
- psme2 (proteasome activator subunit 2): involved in, IBA
- psme1 (proteasome activator subunit 1): involved in, IBA
- psme3 (proteasome activator subunit 3): involved in, IBA

Further genes annotated to more specific terms (34):
atxn3, axin2, cdc20, cdc20b, clu, commd1, csnk1e, dda1, desi1, det1, fbxo22, fbxw7, fhit, fmr1, fzr1, gsk3a, gsk3b, herpud1, klhl40, LOC116406464, n4bp1, ophn1, pabir2, rnf180, rnft1,
rnft2, socs4, styx, svip, tmem259, trib1, trib2, ubxn1, usp14

Identifier: GO:0061136
Parent terms: is a regulation of protein catabolic process
Regulates: regulates proteasomal protein catabolic process
Child terms with annotated genes: regulation of proteasomal ubiquitin-dependent protein catabolic process (24); negative regulation of proteasomal protein catabolic process (8); positive regulation of proteasomal protein catabolic process (23); regulation of ERAD pathway (7)
